Organism: Homo sapiens
Source: GTRD 20.06 (part 6 of 10)
Method: at least one ChIP-seq meta-cluster of the factor in the promoter, -1000 to +100 bp from the transcription start site

Bound genes, continued:
BCL2L14, FTH1, SNRNP40, GPR4, AL138966.2, LINC01964, WDR86, MOB3C, MAT1A, LINC01513, ENSG00000251455, RN7SL87P, HEXA, KLF2P2, MED13L, ENSG00000182230, HGS, ENSG00000176659, PPT2-EGFL8, ATP2A1-AS1, EFR3A, ALG6, ENSG00000272259, SLC2A2, TMEM191A,
GPR68, DPP10-AS1, IQANK1, SMIM12, DUSP5, ZNF488, LOC100130268, ENSG00000227775, VTRNA1-1, LOC100129527, LINC03048, FOXE3, RN7SL187P, AC069061.2, ENSG00000233712, AC097372.1, ENSG00000229664, AMN1, ENSG00000259544, MGMT, TMIGD3, AKIP1, SOCS3-DT, CHST15, ZNF879,
ZNF701, CRX, CALM1, PARP3, TEX53, FGD6, BFSP2, C6orf52, KIF14, AC079610.1, MANBAL, NDUFB6, HHEX, RAET1K, VPS16, JAKMIP1, SIRT6, SMIM5, ATP6V1C1, PREB, VEZF1, ICMT, AL137856.1, FRG1HP, MIR6754,
ASB6, MCEE, ENSG00000278667, AC064805.1, ENSG00000274817, AC092117.1, ACBD7, ENSG00000248803, GOLGB1, TEX38, SUN3, RPL36P8, RSAD1, JAK2, PSRC1, JRKL, ENSG00000259467, FER, HIPK1, METTL5, SPAG4, RN7SL553P, HLA-DMB, RNU6-274P, ENSG00000260680,
ZNF230, CXCL11, BASP1-AS1, CCDC138, PYDC1, AMMECR1L, TSEN15, PYGL, DNPH1, HMGB2, TAF5L, FOXR1, AC010982.1, FBXO34-AS1, AL354754.1, MAEL, HTR2A, AL162424.1, C9orf78, FLI1, SELENOF, PPARGC1B, PABPC1L2B, LINC02727, ENSG00000236244,
ENSG00000278013, THRAP3P1, AL137009.1, PLS1, ENSG00000154874, LOC112268431, RPL27AP6, TMX4, ZNF230-DT, RN7SKP100, RNF112, SNORD42B, GHDC, MIR5588, ENSG00000240520, STIM2-AS1, MIR548S, CELF2-AS1, AL445193.2, ENSG00000237552, RSPH1, SHKBP1, LDHAL6B, LINC03052, SGPP2,
RAD52, S1PR1, SCN4A, RPS16P2, C3orf86P, RUMY1, TRBJ1-1, SRSF8, ENSG00000283580, CBLB, MRPS15, ENSG00000224157, CD180, ENSG00000248458, SNW1, ENSG00000248955, LOC124902596, GTSE1, LOC105371789, ENSG00000217041, CAMK2N2, PCP4, RECQL5, DNAAF4-CCPG1, TUSC3,
ENSG00000235043, RPS27A, RSPH3, MKKS, NIN, RNU6-1152P, CRIP1, SDCBP2P1, ENSG00000278909, ARHGEF7-AS2, KDM3A, KCNB1, LINC00244, APOE, YPEL2, ARHGEF1, BTG4, NDUFC1, ENSG00000274760, ZNF875, PKD2, SMIM7, KLHDC10, ENSG00000227195, AP001775.2,
ST3GAL2, PFN4, TMEM181, MRAS, ENSG00000229875, FAM120AOS, DUOX1, LOC105371574, AC007405.2, GABRP, IRF2BPL, ENSG00000229338, BOLA3-DT, ABCB10, RPL26, ENSG00000230124, CCDC83, ENSG00000250698, C18orf63, MYL12A, TRBV5-1, UBR3, ADAMTS18, MIR8086, AC120024.1,
DYNLL1, MPIG6B, MTDH, SENCR, MIOS, AC090023.2, Z95114.4, TRIM36, CHRDL1, HSPE1, DNM3, ENSG00000267506, TP73, HID1-AS1, AP003031.1, ENSG00000253653, APEH, S1PR4, NTN3, RERE, PHF7, SFXN5, ARHGAP1, RUFY4, TMEM204,
LINC00853, ENSG00000248275, PRICKLE1, AP001107.5, HOMER1, TPRG1, AP005210.1, MAPK1, ORC5, FUT5, CAPN7, TTLL12, SEPTIN7-DT, CA2, AZIN2, SLC51A, GLIPR1L2, FLJ42393, SRCAP, FGR, TMEM260, ZNF432, HLA-J, WSB2, CCL27,
FLOT1, TMEM52B, MIR4643, ENSG00000280406, FH, FGF14-AS2, PDZK1, STEEP1, ENSG00000259943, AC068234.3, RPL13A, ENSG00000267604, ANKRD13B, RPLP0, OGDHL, AL161793.1, IDH3B, ARF5, RBM47, ENSG00000278004, NEDD1, AP2A2, CENPF, LOC101927468, PPIC,
AL445248.1, IFI27L1, AL035078.2, AC022154.1, SPTSSA, LOC100419356, SERTAD1, LINC00945, TAPT1, COX6C, APBB1, CDK10, MAGEF1, MAGEA11, AC114284.1, ENSG00000253258, CACNA2D3, SMARCD3, NRDE2, SEMA4F, LINC03111, VAV3-AS1, PDS5A, ENSG00000256248, ZNF710,
IGKJ5, C1QL1, NOD2, MRC1, AL513327.1, AC005479.1, ENSG00000234590, CENPM, LOXHD1, TSPAN15, XAB2, UNC5B-AS1, RN7SL308P, AC012368.1, ENSG00000279026, ENSG00000265853, TEX19, CDCA2, PTPRB, ECHDC2, AOC1, RPS21, AC008033.3, FAHD2B, LOC105369167,
AC010451.2, ENSG00000261427, AP001266.2, ENSG00000255790, ARSD, PCMT1, ENSG00000230021, VMO1, ATG4A, ALG14, CHMP4A, IGHV3-23, ENSG00000237982, AL158071.4, ENSG00000249152, ENSG00000223419, ANKLE1, NKIRAS2, APRT, BSX, ENSG00000253299, UCHL5, RCAN2-DT, LINS1, DPY19L4,
PJA1, ZCCHC17, RPS19, UBN1, ENSG00000280571, LOC124900257, GFRA1, ENSG00000254973, CCDC180, TIMM9, FZD2, TTLL11, ZNF14, AIRE, ENSG00000255159, AC231533.1, H2BC11, DAB2IP, ZNF71, AC005845.1, LINC02279, PLEKHA8, LOC105374647, COL26A1, TMEM87A,
AC010997.2, RNY3P3, LOC124900423, LOC101929494, NUCB1-AS1, ZNF8-ERVK3-1, ENSG00000244036, HCFC2, CHMP7, ENSG00000260338, AC091062.1, ENSG00000283342, GSC, KCNN1, ENSG00000232788, CEP15, CDHR1, TPM2, DORIP1, ENSG00000256982, LINC02981, ENSG00000224850, B3GAT3, RNU7-38P, ENSG00000263212,
BTBD16, AC118553.1, BPNT2, CLN6, CSE1L-DT, IFT22, SLC9A7P1, ENSG00000279505, BEX1, CRYZL2P-SEC16B, FAM90A1, PES1, ENSG00000204055, ENSG00000238123, ANKRD42-DT, OR7E130P, MYH6, ENSG00000269145, ENSG00000237415, ADGRB3, CFAP45, ENSG00000260235, ENSG00000279459, AC134043.2, PNPLA7,
ENSG00000235775, TTYH2, RNU7-119P, LOC124900180, RANBP10, BNIP3P40, CEP85L, CDCA4P1, MEX3A, PRELID2, RAVER1, GMPPA, ENSG00000240429, ZFAND2A, SPNS1, BX322557.1, HSP90AA1, RNU6-1051P, BET1L, URM1, PCDHGB6, ENSG00000213128, BLOC1S2, ENSG00000225156, ZNF426-DT,
IGHVII-22-1, MYT1, TNK2, IBA57, MGAM, MIR3155A, ZNF823, SYT8, SMAD1-AS2, COPE, ENSG00000228966, ENSG00000203709, GFRA4, HSD17B8, LINC02667, COLGALT2, AC016717.2, LOC107986277, MSL1, ENSG00000242444, ADRA2C, ENSG00000225905, ENSG00000230450, SYCP3, ENSG00000214881,
DYNLT4, UBLCP1, MIR6888, ABLIM2, NIT1, RNU6-1340P, OVOL1, ENSG00000231395, RRS1-DT, INTS9, AL353770.3, FZR1, POP4, RAB17, ACVR1C, DCUN1D4, MIR194-2HG, ENSG00000277764, FAM86DP, AP001628.2, ZNF826P, GSDMA, RPS21-DT, TREM1, KLHL7,
PTHLH, ENSG00000225857, ZNF800, PPARG, RNVU1-28, TAF5, PPP2R2A, MT-ND6, ENSG00000219375, LINC02733, ENSG00000239736, FHIT, ENSG00000273961, IL19, CBR1, MCM10, RPS25, KLF2-DT, NCS1, BHLHE40, FAAP100, TBX15, RINL, ZNF440, SFT2D1,
RBM4B, ZNF555, MCOLN2, SRF, PWWP2B, ENSG00000278911, ATP13A1, TBX18, SEC24D, LOC100420864, MPC1L, LAMC3, AL050320.1, RNU4-60P, BSDC1, ENSG00000260493, ENTPD3-AS1, FNDC3A, TRIM72, MTNR1B, KCNJ5, TMPPE, TDRD9, SPRR2A, RNF212B,
ANKRD49, AC138932.5, ENSG00000229211, COA4, WASF1, SH3TC1, RN7SL585P, LRRC37A6P, AC022098.2, ASB8, RGMA, ENSG00000220412, ENSG00000267656, ATP13A2, ENSG00000196826, AL020996.1, ADAMTSL3, MAK16, SSPN-AS1, ENSG00000246627, AP001476.2, FFAR2, ENSG00000276805, MIR9-3HG, EEF1G,
AL513165.1, SKP1, PFN3, ARL6IP6, ENSG00000259349, C1orf226, RACK1P1, ZSCAN30, ZNF559-ZNF177, NTN1, ZNF704, AC106028.2, MIR487A, AL449043.1, AC107892.1, NIPAL4, HEXIM2, AVIL, SLC25A21-AS1, LEKR1, ENSG00000228799, ENSG00000226025, USP14, SLC9A1, RNA5SP528,
ENSG00000225216, MAMSTR, ENSG00000229048, ENSG00000272853, AC106870.1, LIPT2, TSPAN18, ENSG00000272921, C9orf43, MIR6781, MAPK8IP2, STSP1, CDC20-DT, DEFA1B, IL21R-AS1, DDX3Y, ENSG00000259259, ENSG00000212051, CLIC6, BNC2, ENSG00000251366, NKAIN4, MIR559, GNG4, LOC105372143,
ENSG00000280307, CC2D1B, ENSG00000253379, AL158211.2, ENSG00000271853, AL353803.2, IFNWP18, STAB1, ATF7IP2, MYOZ1, GREM2, LOC100421667, CD44-DT, FBXO16, CIT, AC124067.4, AC025437.5, PRKG1, MIR1915HG, LOC105374943, AP3M2, ENSG00000255169, TNS1-AS1, LINC02539, ENSG00000278333,
ATP1A3, MIR3188, GIT1, MNT, ATAD3B, BTG3, AL049594.1, KIAA0513, RABGGTB, CALR, ENSG00000229738, DPPA3P10, HSD11B1L, ENSG00000279082, FGL2, AL512306.3, ENSG00000231531, PACSIN1, AFF4, CSMD3, IGLC1, KRT73-AS1, CD1E, COX19, SORBS1,
MTSS1, ZNF646, H3P9, TUT7, B2M, AC091544.2, RGS8, ABHD17C, ENSG00000250322, ST6GALNAC5, INPP5A, ENSG00000227425, SYNDIG1, ENSG00000263366, AL121781.1, GAPVD1, FKBP8, FMC1-LUC7L2, KDM2A, LINC02550, MIR933, FOXH1, EGR3, AC135782.2, RDM1P5,
CLK1, RNF167, PPARD, RNA5SP264, DCAF12, MOGAT1, TMEM231, PNPLA3, GPN2, IGLV3-6, ADARB2, AC078922.1, AC007603.1, HPGD, PAM, DNAAF19, SUSD3, ONECUT2, HSD17B6, TFPI2, PAK5, SMC3, ENSG00000235683, TLDC2, LOC101930276,
SCNN1A, ENSG00000270689, SNORA17A, ENSG00000260641, ST3GAL6, ENSG00000235944, MELTF, HLTF, MIR599, ENSG00000249830, SLC23A2, ZNF324B, HDGF, CDH22, CLIC5, ENSG00000264000, ENSG00000243680, AL050403.2, ENSG00000261259, NUP42, ENSG00000221031, DRC4, ENSG00000230955, RTCA, CFAP53,
FABP5, MYZAP, CLPX, TBC1D21, ENSG00000227181, ENSG00000243016, MIER1, CREB3L4, UNC5A, AC009268.2, ENSG00000283198, DDX59, LINC01210, PLCB3, ENSG00000228953, ENSG00000282728, NOSTRIN, HERC1, UBTF, ENSG00000231991, ENSG00000253172, AC026462.2, THAP9-AS1, CD247, TMED7-TICAM2,
TRIM13, HDAC4, CCDC141, ZNF699, PSAT1, ENSG00000249846, ELP1, ENSG00000228004, RABL2B, BX324167.2, ENSG00000243352, AP3S2, ITGA10, PHACTR2P1, HMMR, IFIT3, PRR23B, FGF2, ARID1B, ENSG00000146521, AKAP2, KIAA1671-AS1, PDCD10, PPFIA4, COX17,
ENSG00000226900, DAPL1, BRCA1, STKLD1, CLEC1A, HMOX1, RN7SL42P, PRKACB, EFL1, ENSG00000249006, CRIPTO, FBP1, ENSG00000223538, MYBL1, PIGUP1, RPF2, FAT4, SLC46A1, PRMT5-DT, DRC7, AKNAD1, LHX2-AS1, ASCL1, GFRA2, AP001178.1,
IKBKB-DT, PSMA4, PIP5K1A, DPM1, LRRK1, FAM184A, MIR4540, RN7SL219P, RPS10, PHLDB1, TFAP2E, TTLL10-AS1, UBE2J1, LINC01854, LINC00917, AC091544.5, SOWAHA, RPL27P6, RCOR2, CMPK1, AC080011.1, MRPS7, ANKRD9, INSM1, ENSG00000235554,
ANKRD10, ABCC6P1, ARHGAP19, MGAT4EP, GPX1, PKIB, C2orf69, DYNC1I2, CDC34, MAPDA, AC005779.2, AC008966.2, ENSG00000259171, TNFSF10, MSC-AS1, EIF4A1P1, COMMD4, ENSG00000265356, ENSG00000277766, ZNF274, ENSG00000234406, ZNF473-AS1, ENSG00000268230, PLA2G6, NDUFB9,
CDH3, CHD9, AL160411.1, LINC03146, ENSG00000269540, NBR2, MGC16275, LOC101927259, RN7SKP148, RNFT2, GLRA1, DEF8, LINC00466, ENSG00000229862, PGBD2, P2RX1, BTF3L4, RPL36P12, MIR152, ENSG00000233684, ZDHHC20P1, RN7SL466P, DDX39B-AS1, AL121578.3, SULT6B1,
C6orf120, ZNF614, EEF1E1, SIGIRR, MAP3K9-DT, AHI1, AC004233.2, NPPB, ANKS1B, SETBP1, RAP2C-AS1, NUDCD3, ENSG00000269118, AL139246.1, RRS1, CRIM1, KDM6B, STUB1, DEXI, PNO1, SPRY3, AC015912.3, ANAPC4, ENSG00000258679, ANKRD54,
RPL7AP63, ROBO4, HMGB3P3, WARS2-AS1, SMDT1, RNU6-1084P, AC004946.2, TRIM8, ENSG00000223559, LINC03021, GTF2E2, CAPZB, ZNF319, IGLC3, MROH5, MARCHF6-DT, PIP5K1C, BEND3, HEY1, LOC112268252, RETSAT, IQUB, HECTD2, MRFAP1, SCLT1,
MIR126, EEF1A1P28, FBXW2, SMYD3, ENSG00000276958, ENSG00000267144, KCNA7, RABGAP1L, BRINP2, SURF6, YIPF6, CLEC4E, RBM12B, CDH17, AC068205.2, CYBA, LOC105377134, CHST4, ENSG00000279411, UQCC6, CCDC171, ENSG00000237456, GSN, COX8A, ENSG00000268505,
ENSG00000261472, ANXA11, MIR486-2, ENSG00000164393, ANKRD55-AS1, AC093620.1, SSTR1, CCL1, NOTO, TMEM256, MIDN, AC097173.2, TRMT10BP1, SLC24A3, UBE2V1P6, TRBJ1-3, MT-TG, ENSG00000257252, ACOT7, ENSG00000230555, PDCD11, AC009242.1, CA5BP1, EIF4EBP2, IFNL4,
ERVMER34-1, MYO9B, LIG3, PRP4K, ENSG00000231031, ENOSF1, AC004839.2, ERBB4, LOC124903031, RN7SL415P, AL133330.1, OC90, ITGB2, H3P21, IGHV1-14, STRA8, TMEM200C, ATP6V1G2, TMEM243, AC139718.2, ENSG00000227835, LOC105372165, UROS, ENSG00000235303, APOC3,
ENSG00000214439, EXOC7, KIF12, PRSS36, RN7SL272P, ENSG00000258611, KAT14, ENSG00000258776, ENSG00000225329, RBM19, MTND1P3, BIRC7, ZNF41, QSOX1, LYPLAL1, OR8T1P, ASCC3, DCN, ENSG00000253100, AP000943.1, ENSG00000283452, LOC124901405, ZNRF3, ENSG00000275634, SPMIP6,
DNAI3, RESF1, FRMD3, ENSG00000215065, P2RX4, SPTLC2, RASGRP3, GALNT12, PPP2R2C, C15orf61, DENND11, LGALS1, RBM46-AS1, NEFL, AL390961.1, TRIM45, MYH3, CLSTN2, ENSG00000229087, AQP4-AS1, SLF1, RNASEH2A, CCSER1, MEF2D, SCFD1,
ENSG00000279631, KHK, TIFAB, COXFA4L2, LINC02259, TRIM50, PCSK5, ENSG00000197254, ENSG00000130703, ITGB4, TGFB3, MIR4778, EGLN2, UBE2Q2P6, CHCHD5, MIR4754, AHI1-DT, GHR, AL049833.2, LHFPL5, SEPHS1P6, LOC124900609, FOLR2, NRAV, SYF2,
ENSG00000231294, RNU6-191P, RHOXF1P2, RPS10P8, ZFP37, SLC25A48-AS1, CYRIB, HTR4, ZNF708, AC092944.1, FBXO11, RMDN2, LOC100271832, ENSG00000278897, TFR2, NHP2, NCMAP, SUGP1, HTR7P1, LINC01531, GABBR1, ZNF892, RNA5SP134, ENSG00000260776, SCARA3,
COX8CP1, R3HDML-AS1, DCDC2C, AL008718.2, BBS7-DT, ENSG00000231345, FAIM, ENSG00000279617, MEIG1, MIR5680, GBP1P1, ENSG00000253396, CPVL-AS1, CA3, ATP6V1D, STX3, CAPRIN2, KAT2A, MYL5, ENSG00000228076, ENSG00000279588, ENSG00000241134, RAB8B, FAM161B, MRFAP1L2,
CACNA1C-AS4, GK5, TBKBP1, SPMAP1, ADPGK, ENSG00000261582, AC011472.4, COA1, NELL1, RPS9, LOC124904686, IFI35, MTG2, KRTDAP, FBP2, FAM219A, ENSG00000225549, STPG2, ENSG00000266149, MPDU1-AS1, ENSG00000236187, LINC01117, CDK12, PSD, LOC105370103,
PATL1-DT, MID1IP1, RPLP0P10, AAMP, ZNF770, ZNF512B, RN7SL82P, ENSG00000225521, AL356740.3, TBC1D14, EEIG1, ENSG00000248587, CTSH, MEGF10, SLEAR, TMEM186, MED27, DAPP1, ANKRD20A11P, DMRT3, SPART-AS1, LINC01840, OSBP2, ATOSB, ENSG00000251588,
ARL8A, COPS7A, TNS3, TSPAN1, TMEM132E-DT, SENP8, LOC100507336, SLED1, LINC03019, ENSG00000267340, TRAPPC2, TRAPPC12, NFKBIL1, TBPL2, LINC01176, TMPRSS11GP, GLG1, LINC00960, PCGF3, AC116036.2, LCN8, ENSG00000269476, AKAP8P1, ALOX15P2, EFCAB3,
ENSG00000264145, CYB5R4, TLL1, RBM3, HACE1, SNX22, KIF25, RNA5SP285, AL589923.1, ATP5MJ, YTHDC1, ZNF114, S100A8, BMP4, SLC6A1, ZFP90, ENSG00000237352, ENSG00000282836, LOC105369885, LINC00994, LINC00877, WWP2, MICB, LRRC15, EPC1-AS1,
LINC02366, AC009560.1, ZNF511-PRAP1, LINC02642, NOL10, RASSF9, IGDCC4, IGSF1, PPP3R1, MTND6P33, LRRIQ1, MATN4, RPS17, CASD1, MARCHF9, RGPD8, CIAO2B, ENSG00000259464, SLC6A14, PLA2G7, AC008808.2, TMEM14A, ENSG00000236658, IMP3, ETS1-AS1,
SKIL, TNFRSF9, IGLC4, TMEM25, ABI1, ENSG00000254801, AC107980.1, ENSG00000254944, ACOT11, FUT8, TSC2, ARSJ, FBXL3, SGF29, GRK3-AS1, DNAAF11, RPS2P24, ENSG00000279090, FHL1P1, LINC00703, KCNK15, LOC100420879, PRRX2-AS1, RNU1-123P, NUPR1,
FBXO9, ENSG00000279043, OGT, IDH2, ENSG00000178636, GDI2, ZHX1-C8orf76, LINC00710, ENSG00000282988, ATF6, OLFM1, PRDX2, OR4B2P, PIP4K2A, LHX1-DT, THRB, PRPF8, ENSG00000280332, AC103591.3, ENSG00000270371, AP5S1, GEMIN6, AQR, ENSG00000186152, HPS6,
ENSG00000229485, SCN3B, MIR6853, CALHM1, FAM215A, EVI5, AL353803.4, CLEC17A, ENSG00000226510, ENSG00000230400, KIF18B, TUBA3FP, BRAP, MAF1, GPR176-DT, C1orf52, AC026992.1, EMC1, DHPS, ENSG00000226825, TDRD6, NBPF11, ENSG00000268643, SDR42E1, MAGOH,
B9D1, CDPF1, DUX4L34, WDR7-OT1, ACOXL, DNAJC28, SPIN3, SEMA4C, DNA2, METTL25B, ADGRG7, ITGA7, AC010327.5, TSNARE1, PNPO, ENSG00000163602, PAQR8, ZIC2, ENSG00000233575, RASA4, FAM151B, KBTBD13, MT-CO3, MAIP1, PAPOLG,
PGM1, EXTL2, RN7SL50P, ENSG00000280959, LCN12, RN7SL837P, KCTD15, ENSG00000248682, PEX19, THSD1, ERN1, USP48, DEUP1, PLEC, KIF16B, METTL25, ENSG00000180105, ENSG00000275294, ADGRF1, LINC01671, GAA, CXCL16, CEDORA, FAM21EP, SGCE,
AC005828.4, ENSG00000214999, NAV2, LRRIQ3, PRMT2, ENSG00000273433, ENSG00000266989, CAMTA1, ZNF765, ENSG00000249316, CNTN5, MKLN1-AS, RPP25, ENSG00000231120, TPM1, NOSIP, RNF125, DMRTB1, BTD, PTPDC1, LYRM1, FAHD2A, AC012366.1, RNU4-21P, B3GALT5,
MIR3126, SNRPB2, ENSG00000274915, WASF3, KRTAP5-11, TCF7L1-IT1, MARK2P14, AC010735.2, ENSG00000254265, AC009283.1, ENSG00000257730, PTGR2, MT-TL1, SYT3, ENSG00000228790, ZNF10, GPRIN3, AC105105.1, MGP, ANO10, AC096920.1, ENSG00000253236, SMURF2, ZNF607, AC092422.1,
KILH, RNU4-9P, TRIR, MTCO3P17, JADE1, TIMM22, AL592494.1, THRA, RPL7AP83, HSPB7, PDZD9, NUP210, DVL2, RPS15, C4orf54, SIDT2, RN7SL561P, GATB, RNU1-73P, EEF1A1P23, NCAPD3, LRCOL1, RUVBL2, CLGN, ENSG00000234626,
LOC124905150, ENSG00000233213, AC020658.5, AC114808.2, KCNJ8, SNX30, PTPRT, KRAS, AP001437.1, ARL6IP5, AMOT, RNA5SP174, NFIA, RPL37AP4, SNORA74A, APRG1, HS3ST6, POMT2, ARHGAP22, AC015660.3, AC084262.1, BEND2, AL353708.3, NDUFA3, TXNL1,
ITGA2B, MIR924HG, AL023803.3, ENSG00000254884, DPY30, EPN3, DNMT3B, AC008060.2, ENSG00000270347, PNMA8B, LOC100422263, JPT1, ENSG00000253377, RFX2-AS1, FBXO28, ISCA1, ENSG00000255110, AC020910.5, MRPL4, ENSG00000256465, TRBV18, ENSG00000225155, FAAP24, ALOX5AP, MVB12A,
LINC00165, SMARCA1, TMED9, PPP1R3B, AP001476.1, LOC107984010, CCT6A, ATF7-AS1, AVPI1, OPN3, KATNBL1P1, PLEKHG1, EPHA5, NUDT11, AP003064.1, ENSG00000268133, DPCD, AC128685.1, PKN3, ENSG00000236341, L1TD1, STK38L, SRP54, DPYSL4, AC084018.2,
ENSG00000237398, IFI27, TAGLN3, MIR129-1, ZSWIM5, ARHGEF19, CSTF1, DDAH1, ANKRD2, NDUFAF5, IL21R, GMDS-DT, SLC41A3, IRAG1, ENSG00000205414, TMPRSS11D, IL31RA, SERPINB7, SLFN5, ENSG00000259130, AL390866.1, ASTN2, ENSG00000235501, AL662844.4, MRPL49P1,
ENSG00000232096, DNM2, MARCHF11, ENSG00000271349, KY, ENSG00000231808, AC093627.7, AC113615.1, AC104564.4, ENSG00000258051, SELENOW, MTCO1P18, HBAP1, H2AZ2-DT, SNX32, POLR3A, OTUD5, WAC, NAA80, PEAK3, AC018558.1, ENSG00000227755, MPPE1P2, APLN, GTF2I,
ENSG00000216775, PRKD3, ENSG00000271918, SNHG5, TRAF3IP2, LOC105372068, RNU1-153P, HRH1, NUP214, EMILIN3, ZBTB11-AS1, RBM10, ZBTB25, NPEPPSP1, IMPG1, AL354892.1, LOC105373757, MIR4681, ATIC, ERCC4, TSFM, CEP72, ABCC12, BLK, CCNL2,
FADS3, PRPF6, CNKSR3, CEACAMP9, GDF15, AC092431.1, LOC124908064, LOC102723838, SPMAP2, UNK, ZACN, VAMP8, ENSG00000258658, MIR4281, TMEM196, CD6, ZFR2, AC011471.2, ENSG00000275645, RPS26P21, AXDND1, HSD17B11, LINC01960, ENSG00000224620, MMP23B,
ENSG00000259215, RN7SL860P, CAPZA2, ATM, WTAP, DYNLRB2, UBE2Q2P2, RPEL1, TRAJ34, PSMG3, CCDC25, ENSG00000269954, H2BC27P, MRPS14, TMPO-AS1, S100A15A, RNASEH1-DT, LINC01547, PVR, OBSCN, LAS1L, AC121761.2, AC012508.2, TAMM41, YAE1-DT,
AL390719.2, DNAJC3-DT, FMO1, TRIM62, MIR3924, ENSG00000256347, ELOA-AS1, ENSG00000232200, NARF-AS2, GZMM, ENSG00000238215, FGD4, ENSG00000223475, ENSG00000246877, MIR3681HG, AC020897.1, EPIC1, ENSG00000269054, SLC6A5, ARHGAP5, MIR206, MCF2L2P1, ENSG00000279119, ATF3, TOPBP1,
EXOC3, JAM2, RN7SKP210, AC136628.1, ENSG00000254924, EPM2A, ARHGEF25, ENSG00000273179, LINC02594, RNU6-1007P, KPNA4, LKAAEAR1, MARF1, CD33, PDCD6, RPS3AP16, TRIM16L, MFHAS1, ENSG00000237438, AC002310.4, TM2D2, FGF6, RPS26P12, LOC105376567, ZSCAN9,
ZCWPW2, COL20A1, LINC02587, ADCY8, RN7SKP222, ACTR8, AC011484.1, FYN, AC113386.1, SGPL1, ZBTB12, LITAF, LILRA2, EFHD1, UBA52, ENSG00000227514, NFYB, ENSG00000227953, SLC2A1, KCTD17, TRIM43CP, ZC3H14, GAS7, RPS6KA4, TSC22D3,
ANXA2R-AS1, CES4A, ALOX15B, ZHX1, PTGS1, RNU7-61P, ENSG00000254106, ENSG00000234571, NUP50, CEBPZOS, ENSG00000229609, CD82, ENSG00000261559, ENSG00000240777, ENSG00000128692, ENSG00000277524, OPA3, ENSG00000229455, ENSG00000256637, TTC39A, AL391262.1, HES7, SEC23A, GRASLND, LCP2,
CDS2, SH3BP5L, ZSCAN1, DCXR-DT, CYP26A1, EPS15L1, PIK3CA-DT, AL445531.1, PGM5P3-AS1, LRRC41, GMNN, TSPAN11, TP53BP2, HNRNPA3, FERRY3, AC023442.3, ABCD1, ENSG00000259374, AL133304.2, PLAC8, DNAJC1, ZFHX3, DMBT1L1, DENND3-AS1, RBM22,
POPDC1-AS1, MMD2, YTHDF3, LEMD2, RNF139-DT, FOXRED1, AP002439.1, BBS2, MIR618, PARP1, SLC25A15, ENSG00000267166, GPATCH11, KRABD1, LOC124905013, RN7SL176P, ENSG00000167807, AL359752.1, MED15P9, SCARNA2, N4BP2, ENSG00000269471, PIGX, RNA5SP493, ENSG00000255776,
PNMA1, CX3CL1, ATP11AUN, SACK1H, ENSG00000258965, PLXNB1, SKAP1, CBY1, Z82185.1, ENSG00000278236, SHPRH, TRH, ZNF180, ENSG00000270393, YOD1, TRMT6, AC104472.1, NDUFB10, GPATCH8, ENSG00000255093, SKP2, NTM-AS2, TNKS, SDHAF2, BCAM,
HMGB3P10, DIO3OS, ENSG00000234115, DCBLD2, BTBD7, ELN-AS1, ALKBH2, RNU5E-6P, HELLS, AC092067.1, AC093523.1, CDK20, SALL1, AC105105.4, SPOCK2, LOC124902045, LPXN, SCUBE2, NIPSNAP3B, AP005273.1, ENSG00000244479, IGFBP3, DUSP10, ST18, OSER1,
AC007389.5, IFITM10, EPB41L4B, RRN3, IPO8, TRANK1, DRD1, DIPK1A, POLR3G, KRT74, SAMD13, LIMS1, Z99774.1, ENSG00000280603, DYNC2I2, RGS5-AS1, ENSG00000271358, ENSG00000250705, OPN1SW, ZBTB8A, KAT6A, ENSG00000239670, CHMP3, ENSG00000259827, PITPNM3,
FBLN1, BX255925.1, SLC39A1, WFDC13, RHOJ, IREB2, ENSG00000279490, ZBTB44-DT, FANCE, ZNF304, ZNF295-AS1, LINC01816, ZFYVE16, MON1B, APOOL, AC079385.3, LOC107986837, ENSG00000251235, CUEDC2, CYP2A6, AC004930.1, ENSG00000233170, PELI2, NBN, CA14,
RPS2P10, SNAPIN, H2BC9, CRACDL, AC008897.2, ENSG00000176700, TFAP2A, RAB33B, PHLDA1-AS1, LMTK3, AC091965.1, ENSG00000256646, ENSG00000280326, NXPH4, AKR7L, ATXN3, TLE3, PHAX, RPLP2, ZNF668, GTF2H5, SLC10A6, PDE7A, DNPEP, DAPK1,
CCDC88C, MMP10, LMLN, BRME1, MAP3K5, LOC105376805, LARP1BP1, AL683807.2, PAFAH1B3, ZNF598, ENSG00000259010, PRMT7, CUL4B, TMCC1-DT, MT-TN, ENSG00000245468, MAPKBP1, CCT8L2, OR7E83P, ENSG00000224149, ENSG00000260159, UPF3B, GTF2IRD1P1, RIC3, MPV17,
GGTLC2, PRSS12, LINC01460, RIMKLA, AL031773.1, LDAH, RNA5SP442, CWC22, DCAF8, PKDCC, ENSG00000262492, MYL12B, ENSG00000242152, TMEM37, CLPTM1L, POLR2J, RHOF, CRYGS, TENM3, SCML2, AHCYL1, OVOS2P, ENSG00000276089, RNA5SP175, Z98749.1,
LOC101928881, TPRXL, KRTAP10-2, PTGES3, CA1, MSH3, MBNL1, THBS3, MROH3P, ENSG00000276841, THAP2, LOC100132172, TYW5, RN7SL718P, EEF1B2, ENSG00000236437, LHX9, RNU6ATAC14P, ZNF200, UBXN6, ENSG00000255966, CDK6, MYOM2, ANKRD20A5P, COMMD2,
AC113194.1, RASGRF1, GJB2, PLSCR4, TEAD1, FIGLA, TRBV13, ISY1-RAB43, BMAL2, CIAO2A, PHB2, RNF31, ENSG00000203648, ALAS1, LINC00543, ENSG00000238266, RPUSD1, SNRNP48, ELK4, ENSG00000255518, AC000035.1, GAPLINC, MKS1, SYPL2, ENSG00000268784,
DRC1, UBE2J2, PLPP3, MATCAP2, ACTN1, TRIM43B, ENSG00000259717, TP53TG5, AC139149.1, CWF19L1, AL669970.2, COPS6, MIR4753, ENSG00000283440, TEKT5, AGPAT1, RNU6-170P, GSK3B-DT, OR4U1P, SENP6, AC104667.1, GKAP1, AL137779.1, FLVCR1, AL450992.1,
EPHA1-AS1, MAGEH1, TMOD1, ENSG00000275656, TPST2, ENSG00000224467, MIR130A, ENTREP1, ZNF251, MIR1253, BAIAP2-DT, ABCB5, CXCR2, SDHAP2, HOXC9, PRSS30P, MCM3, MIR6730, AC005779.1, ENSG00000253858, AF015720.1, NUBP1, AC068295.1, LRRC36, APLP1,
PTPRT-AS1, RPL32P27, ENSG00000271888, ENSG00000236869, MESD, SLC48A1, KCNN3, ENSG00000280231, RN7SKP134, GOT2P1, CCDC102B, HMG20A, RNU5A-7P, SLC7A10, MDFI, BARX1-DT, CEP295, CXXC1, PGRMC2, IGLV2-23, AC007406.1, SLC35H1, AC087311.2, EFCAB13, TIPARP,
COMMD9, RPS10-NUDT3, LOC101927413, AL611929.1, RN7SL679P, NSD1, CYP1B1-AS1, ENSG00000270902, ENSG00000267360, RN7SL728P, RPL36AP49, ENSG00000225938, SIX4, ENSG00000255533, AL136181.1, AC068724.1, SEC24B-AS1, LINC02133, RN7SL832P, TMEM130, CYS1, KRTAP10-12, ENSG00000226801, LOC102723341, KIFC2,
DNAJC4, ATP5MC3, ENSG00000276116, ARAP2-AS1, ANKRD33BP1, AFG2B, ENSG00000204670, ACOT4, RNA5SP27, ACAN, LCN15, ENSG00000224547, UBE2V1P4, AC009237.15, ENSG00000228801, HMGB1, ENSG00000270344, ENSG00000243930, AMPD2, LOC124902723, ATXN1L, KRTAP20-1, ENSG00000280092, SCN5A, DACT3-AS1,
NDUFA1, FECH, ENSG00000248475, AC055811.3, LRRD1, ENSG00000250243, RN7SL616P, MIR890, PSMC5, ENSG00000273628, ARHGAP19-SLIT1, NUP58, NDRG3, LINC02325, ENSG00000232633, ENSG00000259867, ZNG1B, PRRT3, ENSG00000226747, SEH1L, ENSG00000260275, PITPNA-AS1, AC074257.1, ENSG00000231397, LINC00658,
CEP192P1, PAFAH2, BSN-DT, ENSG00000231907, DICER1-AS1, AHSA1, BLOC1S1, AC040914.1, MT1IP, SNX18, LINC02764, ENSG00000247324, AC137894.1, NAT14, IRX1, ATP1A2, TGFB2, INAVA, ENSG00000272888, IFI27L2, AL157938.2, MIR200A, ECEL1P2, IRF2-DT, ENSG00000273155,
CNN2P6, NDUFA8, ENSG00000267408, KNTC1, ENSG00000259370, LINC01931, C19orf53, RNA5SP333, ZDHHC6, AL646090.1, SNAP25, DRD2, AZU1, AL158211.3, EGFLAM-AS4, LYL1, CABCOCO1, ENSG00000224277, INAFM1, ENSG00000253924, NRBP1, REPS2, WDR5B, COL11A2, MEGF9,
CHTF18, MEOX2, ALDH1A3-AS1, CD1C, C8orf33, ENSG00000256902, RIMS1, DENND2B, PCID2, MAPKAP1, ENSG00000215117, SOWAHB, SLCO4A1-AS1, ENSG00000224416, MAP4K3, SELE, MIR591, TOB1, ENSG00000283332, AC117394.2, ZNF829, LINC01806, TRAV8-6, IFT70A, RHNO1,
ENSG00000272933, ENSG00000235421, SNRPC, SLC16A14, ENSG00000248903, TRAJ33, ENSG00000235924, NUDT4, ENSG00000264545, NOMO3, ADCY2, ENSG00000233851, ENSG00000273596, TBX22, SIRAL1, NME6, RPS13, PYGB, DNAAF5, TBXA2R, SLIT3, LINC02010, PRMT5, TRIM3, ENSG00000272524,
AL513314.1, LOC124903670, TRAJ27, ZBTB21, GRID2, OR10H3, ENSG00000279430, HYI, HS3ST5, EIF6, RPL19, SSB, MAFF, MPPE1, SLC16A7, ADAMTS1, P4HA2-AS1, ENSG00000274730, ATP7A, GJA1, FABP3, AKAP12, ENSG00000250385, LINC00485, WNT7B,
IRGM, TRAK2, ACTR5, GADL1, AC008572.1, TAP1, LINGO1, BEND4, LEPROT, POFUT4, AC010336.1, UBL7-DT, ZDHHC22, RNA5SP43, ENSG00000188223, ENSG00000254447, BRD2, RN7SL299P, ENSG00000224418, CR1, MIR4317, THSD7A, TENT4B, GLYATL1-AS1, ENSG00000255749,
GTF3C1, DNAJC3, FHL2, AC027031.1, NFIC, CBLN3, DNAJC15, PTGFRN, GTF2H1, MIR629, PDXDC1, ENSG00000242244, ENSG00000229919, AC083841.3, GPR135, CANX, ATP2C2, MTX2, CCDC80, ENSG00000279189, IL13, BCKDHB, AC004156.1, TIAM1-AS1, ZNF559,
RGS3, ZNF37BP, ENSG00000236405, MT-TA, NELFE, ENSG00000279444, MRPL20, NHEG1, ENSG00000257336, AC099398.1, CYB5B, LOC286177, HOXD9, ENSG00000232009, ENSG00000266441, MAGIX, SGSM2, PRKAG1, BRDT, NEU3, XXYLT1, PPP3CA, ADAMTS16-DT, EIF3J, TRNAU1AP,
ATP2B2-IT1, KRT23, AC244034.2, NEFM, ENSG00000278957, MRAP, SNX25P1, ENSG00000255546, ADAM6, AP3M1, U2SURP, TEN1, GPRC5D-AS1, AC242988.1, AP001267.2, SNHG21, USP3, AKAP11, ENSG00000267002, SVOPL, MTHFSD, KRT8P20, ENSG00000254067, AC073655.2, TRRAP,
DUSP2, ANGPT1, CAMTA2, RAB30, ENSG00000243007, AL133372.2, SLIRP-OT1, FOXB2, FNBP1L, ENSG00000226389, AC018552.3, GATAD2B, TXNDC17, PLA2G4F, OLIG3, AC010198.1, SERINC1, SLC25A10, PARP10, DCC, PISD, ZNHIT2, DCBLD1, MANSC1, LOC112268411,
SDK2, IKZF1, CNTNAP5, ZNF383, LINC00301, SATB2, ERGIC2, PAK4, TFDP2, ENSG00000279367, F13A1, RPL11, UNC13B, RPL7AP53, HNRNPAB, TNFRSF8, PAPLN, PRPF38B, H2AC12, LOC124904553, LINC02310, MTND5P1, ABHD16A, CYP4V2, ENSG00000214322,
SPAG11B, ENSG00000205625, ENSG00000229532, AL162595.2, AL031428.1, TAPBPL, CENPP, C9orf57, TNRC6C, MPHOSPH8, MIR4692, PDE2A-AS1, GLYATL1, ENSG00000271714, EFS, STT3A, ZHX3, RSRC1, STBD1, DHX35, UPF2, RNA5SP421, ENSG00000236216, ENSG00000278997, ENSG00000235129,
ENSG00000201458, GIMAP4, FDPSP9, JAK3, HHIP-AS1, ENSG00000223751, LRFN5, SCGB1D1, AC074135.1, CCR10, EPG5, CCL24, REX1BD, AC087885.1, ACTC1, ENSG00000259784, LINC00869, CDKN2B-AS1, RPL23AP79, GJD3, ENTR1, NKTR, AC090607.5, CEP350, AC006357.1,
RPL10A, ENSG00000232687, GLUL, RNA5SP492, ENSG00000261045, TYW1B, USP22, AHSG, TMEM244, WDR1, CNR1, AL645608.1, MECOM, CES2, OGFOD2, DKC1, AL035078.3, AL133551.1, HCP5, ATXN2L, MIR4512, B4GALT6, ZNF558, AC007159.1, DENND6B,
BCL2L13, ZNF776, LINC01640, XAGE2, LINC01777, ENSG00000254692, NFATC2IP-AS1, ZNF605, CHST11, ENSG00000279152, DAPK3, HAUS4, DNAJC5B, ENSG00000272139, AC015726.2, ATP5PF, SLC1A4, ENSG00000277112, ENSG00000223867, AC100793.2, PI4K2B, TLNRD1, HAND2-AS1, PPP1R3F, MB21D2,
SLC25A17, HSPA12B, ENSG00000232022, MCCC2, FAM20C, MAP1LC3A, SNAP25-AS1, UNC45B, USPL1, DCTN4, TYSND1, PRECSIT, ENSG00000262302, ZNF25-DT, CPNE2, LGR6, ST6GAL1, GDF11, TMEM230, TRAPPC2B, NKX3-1, SMIM29-AS1, LINC01498, BDH2, LINC01264,
CACUL1, CEP131, TRBJ2-3, MAPK12, ENSG00000283273, SNX2P1, KIF2A, GRIN3B, HMGN1P19, AC110285.2, FBXO24, GNPAT, RDM1, INCENP, VAV3, ENSG00000225774, KLF4, ENSG00000270980, SCRT2, ENSG00000259108, AC254629.1, CDC14B, ZNF670, HOXB1, LARS2,
PEDS1-UBE2V1, TMED10, TNFAIP3, MAST3, ENSG00000239881, AP005137.1, SLC9A3-OT1, NES, USP17L24, ASIP, PRPF40B, RN7SKP46, LACTB2-AS1, THNSL2, ENSG00000167459, LINC01852, LINC01143, NTF4, ARNT2-DT, ANKRD40, EFHC2, ENSG00000237603, KCNA4, FAM87A, LBX2,
CDC25A, NTAN1, TLX2, PPT2, ENSG00000214269, PRRT4, MT-CYB, CAMKV, FNBP4, UBE2V1, ENSG00000226539, SSTR3, JSRP1, TM4SF5, AAK1, MGAT4B, MADCAM1, DOP1A, RNA5SP196, FZD10, NEUROG2-AS1, CDH23-AS1, TRAV38-2DV8, MRGPRX2, RNA5SP532,
STK26, ENSG00000243721, LINC02304, TSPY14P, PATJ, LOC283038, ZNF7, ENSG00000271235, PRDM8, WWC2-AS2, ITPKB, AC137590.2, LINC01290, SFRP2, GATA6-AS1, A2M-AS1, LMX1A, CEP89, AC073486.1, FAM216B, MIR5192, SMNDC1, DNAJA4, CELA2B, AC133634.1

Factor: SUZ12 (SUZ12 polycomb repressive complex 2 subunit)
